Organism: Candida dubliniensis CD36
Source: Gene Ontology annotations
Aspect: biological process
Evidence codes: IEA electronic annotation

Genes annotated directly (2):
- CD36_63395 (uncharacterized protein): acts upstream of or within, IEA
- CD36_27600 (uncharacterized protein): acts upstream of or within, IEA

GO term: mitochondrial electron transport, NADH to ubiquinone
The transfer of electrons from NADH to ubiquinone that occurs during oxidative phosphorylation.
Identifier: GO:0006120
Synonyms: oxidative phosphorylation, NADH to ubiquinone
Parent terms: is a aerobic electron transport chain; part of mitochondrial ATP synthesis coupled electron transport
